Sulfonamides
Homo sapiens, Harmonizome dataset CTD Gene-Chemical Interactions

An amide of a sulfonic acid RS(=O)2NR'2. (Chemical Entities of Biological Interest Ontology, CHEBI_35358)

Link: http://ctdbase.org/detail.go?type=chem&acc=D013449
Set type: chemical
Association: gene-chemical associations by manual literature curation
Measurement: association by literature curation

Genes (11):
CASP3 CCKAR CCKBR CCNB1 CDK1 CFTR HLA-C NAT2 NOTCH1 NR3C1 PARP1
